GO Biological Process Annotations 2015
Organism: Homo sapiens
Source: Harmonizome

## glycolate biosynthetic process
The chemical reactions and pathways resulting in the formation of glycolate, the anion of hydroxyethanoic acid (glycolic acid). (Gene Ontology, GO_0046295)
Genes: PARK7

## regulation of relaxation of cardiac muscle
Any process that modulates the frequency, rate or extent of relaxation of cardiac muscle. (Gene Ontology, GO_1901897)
Genes: CAMK2D, CAMK2G, HRC, PDE4B, PDE4D, PLN

## peroxisome degradation
The process in which peroxisomes are delivered to the vacuole and degraded in response to changing nutrient conditions. (Gene Ontology, GO_0030242)
Genes: ACBD5, PIK3R4, TRAPPC8

## regulation of n-terminal peptidyl-lysine acetylation
Any process that modulates the frequency, rate or extent of N-terminal peptidyl-lysine acetylation. (Gene Ontology, GO_2000759)
Genes: SOX4

## plus-end specific microtubule depolymerization
The removal of tubulin heterodimers from the plus end of a microtubule. (Gene Ontology, GO_0070462)
Genes: KIF19

## detection of glucose
The series of events in which a glucose stimulus is received by a cell and converted into a molecular signal. (Gene Ontology, GO_0051594)
Genes: GCK, NKX6-1, PDX1

## ventricular compact myocardium morphogenesis
The process in which the anatomical structures of the compact cardiac ventricle muscle are generated and organized. (Gene Ontology, GO_0003223)
Genes: DSP, POU4F1

## retinal blood vessel morphogenesis
The process whose specific outcome is the progression of a blood vessel of the retina over time, from its formation to the mature structure. (Gene Ontology, GO_0061304)
Genes: COL4A1, CYP1B1, FZD4, LAMA1, LRP5

## positive regulation of monophenol monooxygenase activity
Any process that activates or increases the activity of the enzyme monophenol oxygenase. Monophenol monooxygenase catalyzes the reaction: L-tyrosine + L-DOPA + O2 = L-DOPA + DOPAquinone + H2O. (Gene Ontology, GO_0032773)
Genes: CDH3

## 3'-phosphoadenosine 5'-phosphosulfate transport
The directed movement of 3'-phosphoadenosine 5'-phosphosulfate, a naturally occurring mixed anhydride synthesized from adenosine 5'-phosphosulfate, into, out of or within a cell, or between cells, by means of some agent such as a transporter or pore. (Gene Ontology, GO_0046963)
Genes: SLC35B2

## regulation of follicle-stimulating hormone secretion
Any process that modulates the frequency, rate or extent of the regulated release of follicle-stimulating hormone. (Gene Ontology, GO_0046880)
Genes: INHA, INHBA, INHBB, LEP, UCN2

## progesterone secretion
The regulated release of progesterone, a steroid hormone, by the corpus luteum of the ovary and by the placenta. (Gene Ontology, GO_0042701)
Genes: FZD4, INHBA

## oncogene-induced cell senescence
A cellular senescence process associated with the dismantling of a cell as a response to oncogenic stress, such as the activation of the Ras oncogenic family. (Gene Ontology, GO_0090402)
Genes: HMGA1, HMGA2

## tricarboxylic acid transport
The directed movement of tricarboxylic acids into, out of or within a cell, or between cells, by means of some agent such as a transporter or pore. (Gene Ontology, GO_0006842)
Genes: SFXN5, SLC13A5, SLC25A1

## 4-hydroxyproline catabolic process
The chemical reactions and pathways resulting in the breakdown of 4-hydroxyproline, C5H9NO3, a derivative of the amino acid proline. (Gene Ontology, GO_0019470)
Genes: ALDH4A1, GOT2, HOGA1, PRODH

## negative regulation of exit from mitosis
Any process involved in the inhibition of progression from anaphase/telophase (high mitotic CDK activity) to G1 (low mitotic CDK activity). (Gene Ontology, GO_0001100)
Genes: RGCC

## response to interleukin-12
Any process that results in a change in state or activity of a cell or an organism (in terms of movement, secretion, enzyme production, gene expression, etc.) as a result of an interleukin-12 stimulus. (Gene Ontology, GO_0070671)
Genes: JAK2, RIPK2

## negative regulation of glycogen catabolic process
Any process that stops, prevents, or reduces the frequency, rate or extent of the chemical reactions and pathways resulting in the breakdown of glycogen. (Gene Ontology, GO_0045818)
Genes: ADRA1B, INS

## nucleoside bisphosphate catabolic process
The chemical reactions and pathways resulting in the breakdown of a nucleoside bisphosphate, a compound consisting of a nucleobase linked to a deoxyribose or ribose sugar esterified with one phosphate group attached to each of two different hydroxyl groups on the sugar. (Gene Ontology, GO_0033869)
Genes: MLYCD, NUDT7

## cerebrospinal fluid secretion
The regulated release of cerebrospinal fluid (CSF) from the choroid plexus of the lateral, third and fourth ventricles. The cerebrospinal fluid is a clear liquid that located within the ventricles, spinal canal, and subarachnoid spaces. (Gene Ontology, GO_0033326)
Genes: AQP1, JHY, CELSR2, SLC4A5, TP73

## response to indole-3-methanol
Any process that results in a change in state or activity of a cell or an organism (in terms of movement, secretion, enzyme production, gene expression, etc.) as a result of an indole-3-methanol stimulus. (Gene Ontology, GO_0071680)
Genes: BRCA1, CDH1, CTNNA1, CTNNB1, JUP

## synaptic transmission, glycinergic
The process of communication from a neuron to another neuron across a synapse using the neurotransmitter glycine. (Gene Ontology, GO_0060012)
Genes: GLRA1, GLRB, SLC6A5

## pronephric nephron tubule morphogenesis
The process in which the anatomical structures of a pronephric nephron tubule are generated and organized from an epithelium. A pronephric nephron tubule is an epithelial tube that is part of the pronephric nephron. (Gene Ontology, GO_0039008)
Genes: AHI1

## negative regulation of interleukin-8 secretion
Any process that stops, prevents or reduces the frequency, rate or extent of interleukin-8 secretion. (Gene Ontology, GO_2000483)
Genes: ANXA1, ANXA4, SSC5D

## tissue migration
The process in which the population of cells that make up a tissue undergo directed movement. (Gene Ontology, GO_0090130)
Genes: EPB41L5, FOXF1, GRHL2, TBXT

## mesodermal-endodermal cell signaling
Any process that mediates the transfer of information from mesodermal cells to endodermal cells. (Gene Ontology, GO_0003131)
Genes: HMGA2

## valyl-trna aminoacylation
The process of coupling valine to valyl-tRNA, catalyzed by valyl-tRNA synthetase. In tRNA aminoacylation, the amino acid is first activated by linkage to AMP and then transferred to either the 2'- or the 3'-hydroxyl group of the 3'-adenosine residue of the tRNA. (Gene Ontology, GO_0006438)
Genes: VARS1, VARS2

## ditp catabolic process
The chemical reactions and pathways resulting in the breakdown of dITP, a deoxyinosine phosphate compound having a triphosphate group at the 5'-position. (Gene Ontology, GO_0035863)
Genes: NUDT16

## neural plate axis specification
The pattern specification process in which the axes of the nervous system are established. (Gene Ontology, GO_0021997)
Genes: C2CD3, PTCH1

## methionine transport
The directed movement of methionine, 2-amino-4-(methylthio)butanoic acid, into, out of or within a cell, or between cells, by means of some agent such as a transporter or pore. (Gene Ontology, GO_0015821)
Genes: SLC38A7

